Organism: Homo sapiens
Source: CellMarker 2.0
Tissue: Peripheral blood
Condition: normal

Marker genes (30):
- BMP4 (bone morphogenetic protein 4): experiment (PMID 33397454)
- CD1C (CD1c molecule): experiment (PMID 34385315, 35111153, 35172892, 35250976)
- CD1E (CD1e molecule): experiment (PMID 35111153)
- CD80 (CD80 molecule): experiment (PMID 22613597)
- CD83 (CD83 molecule): experiment (PMID 22994596, 29112895, 31316520)
- CD86 (CD86 molecule): experiment (PMID 22613597, 22994596)
- CLEC10A (C-type lectin domain containing 10A): experiment (PMID 34385315, 35250976)
- CLEC12A (C-type lectin domain family 12 member A): experiment (PMID 34385315)
- CLEC4C (C-type lectin domain family 4 member C): experiment (PMID 35111153); single-cell sequencing (PMID 29230012)
- CST3 (cystatin C): experiment (PMID 33203837)
- CYBA (cytochrome b-245 alpha chain): experiment (PMID 34385315)
- FCER1A (Fc epsilon receptor Ia): experiment (PMID 33677468, 35069521, 35111153, 35172892)
- HSPA5 (heat shock protein family A (Hsp70) member 5): experiment (PMID 34385315)
- IFI6 (interferon alpha inducible protein 6): experiment (PMID 34385315)
- IFITM3 (interferon induced transmembrane protein 3): experiment (PMID 34385315)
- IL3RA (interleukin 3 receptor subunit alpha): experiment (PMID 33296687, 35111153, 35172892); single-cell sequencing (PMID 29230012)
- IRF7 (interferon regulatory factor 7): experiment (PMID 34385315)
- IRF8 (interferon regulatory factor 8): experiment (PMID 34385315)
- ISG15 (ISG15 ubiquitin like modifier): experiment (PMID 34385315)
- ITGAX (integrin subunit alpha X): experiment (PMID 16783164, 32735845, 33828550)
- JCHAIN (joining chain of multimeric IgA and IgM): reported as IGJ; experiment (PMID 31477722)
- LILRA4 (leukocyte immunoglobulin like receptor A4): experiment (PMID 31477722, 33296687)
- LILRB4 (leukocyte immunoglobulin like receptor B4): experiment (PMID 35111153)
- MHC class II: experiment (PMID 22994596)
- MZB1 (marginal zone B and B1 cell specific protein): experiment (PMID 31477722)
- NRP1 (neuropilin 1): single-cell sequencing (PMID 29230012)
- PLD4 (phospholipase D family member 4): experiment (PMID 33296687)
- SOX2 (SRY-box transcription factor 2): experiment (PMID 33397454)
- THBD (thrombomodulin): reported as CD141; experiment (PMID 35172892)
- UBC (ubiquitin C): experiment (PMID 34385315)

Cell type: Dendritic cell, Peripheral blood
Cell Ontology: CL:0000451
Papers: Borrelia burgdorferi Induces TLR1 and TLR2 in human microglia and peripheral blood monocytes but differentially regulates HLA-class II expression. Journal of neuropathology and experimental neurology 2006 (PMID 16783164) | Impact of surgery and epirubicin intravesical chemotherapy on peripheral blood dendritic cell subsets in patients with superficial urothelial carcinoma of the bladder. Chinese medical journal 2012 (PMID 22613597) | Enhanced protocol for CD14+ cell enrichment from equine peripheral blood via anti-human CD14 mAb and automated magnetic activated cell sorting. Equine veterinary journal 2012 (PMID 22994596) | Polyactin A is a novel and potent immunological adjuvant for peptide-based cancer vaccine. International immunopharmacology 2017 (PMID 29112895) | Estimation of immune cell content in tumour tissue using single-cell RNA-seq data. Nature communications 2017 (PMID 29230012) | Re-expression of CD14 in Response to a Combined IL-10/TLR Stimulus Defines Monocyte-Derived Cells With an Immunoregulatory Phenotype. Frontiers in immunology 2019 (PMID 31316520) | Heterogeneity of human bone marrow and blood natural killer cells defined by single-cell transcriptome. Nature communications 2019 (PMID 31477722) | Differential IRF8 Transcription Factor Requirement Defines Two Pathways of Dendritic Cell Development in Humans. Immunity 2020 (PMID 32735845)
